Organism: Homo sapiens
Source: Enrichr library Reactome Pathways 2024
Set type: genes taking part in a curated pathway
Resource: https://reactome.org/download-data

Genes (9):
- PRORP (protein only RNase P catalytic subunit)
- TRMT61B (tRNA methyltransferase 61B)
- MTO1 (mitochondrial tRNA translation optimization 1)
- HSD17B10 (hydroxysteroid 17-beta dehydrogenase 10)
- TRMT10C (tRNA methyltransferase 10C, mitochondrial RNase P subunit)
- TRMU (tRNA mitochondrial 2-thiouridylase)
- TRIT1 (tRNA isopentenyltransferase 1)
- GTPBP3 (GTP binding protein 3, mitochondrial)
- PUS1 (pseudouridine synthase 1)

Gene set: tRNA Modification In The Mitochondrion
